# dimethylargininase activity

Organism: Danio rerio
Source: Gene Ontology annotations
Aspect: molecular function
Evidence codes: IEA electronic annotation

Catalysis of the reaction: N(G),N(G)-dimethyl-L-arginine + H2O = dimethylamine + L-citrulline.

Genes annotated directly (1):
- ddah2 (DDAH family member 2, ADMA-independent): enables, IEA

Identifier: GO:0016403
Parent terms: is a hydrolase activity, acting on carbon-nitrogen (but not peptide) bonds, in linear amidines
